GO term: gap junction channel activity involved in bundle of His cell-Purkinje myocyte electrical coupling
Species: Macaca mulatta
Database: Gene Ontology annotations
Description: A wide pore channel activity that enables a direct cytoplasmic connection from a bundle of His cell to a Purkinje myocyte. The gap junction passes electrical signals between the cells contributing to cardiac conduction.
Identifier: GO:0086078
Parent terms: is a gap junction channel activity involved in cardiac conduction electrical coupling
Aspect: molecular function
Evidence codes: IEA electronic annotation

Genes annotated directly (1):
- GJA5 (gap junction protein alpha 5): enables, IEA
